Organism: Homo sapiens
Source: miEAA, NPInter mature

microRNAs (1):
- hsa-miR-106a-3p

microRNA set: XXbac-B33L19.4
